Set: cxcl8
Organism: Homo sapiens
Source: Harmonizome dataset GeneRIF Biological Term Annotations
Set type: biological term
Association: gene-biological term associations from literature-supported statements describing functions of genes
Measurement: association by literature curation
chemokine (C-X-C motif) ligand 8. The protein encoded by this gene is a member of the CXC chemokine family. This chemokine is one of the major mediators of the inflammatory response. This chemokine is secreted by several cell types. It functions as a chemoattractant, and is also a potent angiogenic factor. This gene is believed to play a role in the pathogenesis of bronchiolitis, a common respiratory tract disease caused by viral infection. This gene and other ten members of the CXC chemokine gene family form a chemokine gene cluster in a region mapped to chromosome 4q. [provided by RefSeq, Jul 2008] (NCBI Entrez Gene Database, 3576)

Genes (86):
TLR3, MMP14, CXCL8, CCL17, JUN, CCL7, MYD88, NOX1, DOCK2, TNF, PTPN11, MAPK3, CD14, CXCL2, CXCL12, IFNG, HBEGF, ADAM12, MMP9, CCL4, TLR2, CCL5, IL1B, EGFR, RAC2,
ITGB1, STAT1, RELA, BTC, CXCR3, CXCL1, AKT1, ACKR3, SDC3, ARNT, CXCL11, IL17A, IL17F, ADIPOQ, RIGI, ZFP36, MAPK14, TSLP, DDT, EGF, CCL2, S100A9, TLR4, STAT3, TNFSF10,
IL1A, PTEN, CXCR1, MIF, SRC, RCAN2, BCL2L1, CCL27, VEGFA, RCAN1, CXCR2, CCL20, MAPK1, BCL2, IL6, CXCR4, ITGA5, CXCL9, LIF, STAT2, PXN, PTGFR, CXCL10, CXCL3, BRAF,
MMP2, PADI1, IL4, BIRC5, RCAN3, ANPEP, NFKB1, CEBPB, CCR1, CXCL6, TLR9
